Organism: Homo sapiens
Source: Gene Ontology annotations
Aspect: biological process
Evidence codes: IDA direct assay

Genes annotated directly (1):
- MYO19 (myosin XIX): acts upstream of or within, IDA PMID:19932026

GO term: mitochondrion migration along actin filament
The directed movement of a mitochondrion along a microfilament, mediated by motor proteins.
Identifier: GO:0034642
Synonyms: mitochondrial migration along actin filament; mitochondrial migration along microfilament; mitochondrial migration, actin-mediated; mitochondrion migration along microfilament; mitochondrion transport along actin filament
Parent terms: is a actin filament-based movement; is a establishment of mitochondrion localization; is a actin filament-based transport
